T-tubule (GO:0030315)
Mus musculus, miEAA, GO Annotations indirect mature

microRNAs (149):
- mmu-let-7b-5p
- mmu-miR-10a-5p
- mmu-miR-10b-5p
- mmu-miR-1187
- mmu-miR-1192
- mmu-miR-1195
- mmu-miR-1197-3p
- mmu-miR-1198-5p
- mmu-miR-1199-5p
- mmu-miR-124-3p
- mmu-miR-125b-1-3p
- mmu-miR-129-5p
- mmu-miR-133a-3p
- mmu-miR-136-5p
- mmu-miR-140-5p
- mmu-miR-143-3p
- mmu-miR-145a-5p
- mmu-miR-146a-3p
- mmu-miR-146a-5p
- mmu-miR-149-5p
- mmu-miR-153-3p
- mmu-miR-15a-5p
- mmu-miR-17-5p
- mmu-miR-181a-5p
- mmu-miR-188-5p
- mmu-miR-1897-5p
- mmu-miR-1904
- mmu-miR-190a-5p
- mmu-miR-1912-3p
- mmu-miR-1927
- mmu-miR-1933-3p
- mmu-miR-194-5p
- mmu-miR-1942
- mmu-miR-1954
- mmu-miR-19b-3p
- mmu-miR-1a-3p
- mmu-miR-1b-5p
- mmu-miR-2136
- mmu-miR-216a-5p
- mmu-miR-218-5p
- mmu-miR-223-3p
- mmu-miR-24-3p
- mmu-miR-26a-5p
- mmu-miR-290a-5p
- mmu-miR-292a-5p
- mmu-miR-296-3p
- mmu-miR-297a-5p
- mmu-miR-297b-3p
- mmu-miR-297b-5p
- mmu-miR-297c-5p
- mmu-miR-298-5p
- mmu-miR-29a-3p
- mmu-miR-29b-3p
- mmu-miR-301b-3p
- mmu-miR-3065-5p
- mmu-miR-3071-5p
- mmu-miR-3074-2-3p
- mmu-miR-3089-5p
- mmu-miR-3098-3p
- mmu-miR-30e-5p
- mmu-miR-3110-5p
- mmu-miR-323-3p
- mmu-miR-324-3p
- mmu-miR-327
- mmu-miR-329-3p
- mmu-miR-33-5p
- mmu-miR-335-3p
- mmu-miR-339-5p
- mmu-miR-340-5p
- mmu-miR-343
- mmu-miR-344d-3p
- mmu-miR-344e-3p
- mmu-miR-3473c
- mmu-miR-34b-5p
- mmu-miR-3572-3p
- mmu-miR-362-3p
- mmu-miR-362-5p
- mmu-miR-363-5p
- mmu-miR-377-3p
- mmu-miR-410-3p
- mmu-miR-425-5p
- mmu-miR-431-5p
- mmu-miR-448-3p
- mmu-miR-466a-3p
- mmu-miR-466a-5p
- mmu-miR-466b-3p
- mmu-miR-466c-3p
- mmu-miR-466d-3p
- mmu-miR-466d-5p
- mmu-miR-466e-3p
- mmu-miR-466e-5p
- mmu-miR-466f-3p
- mmu-miR-466h-5p
- mmu-miR-466i-5p
- mmu-miR-466j
- mmu-miR-466k
- mmu-miR-466l-5p
- mmu-miR-466m-3p
- mmu-miR-466m-5p
- mmu-miR-466n-3p
- mmu-miR-466n-5p
- mmu-miR-466o-3p
- mmu-miR-466p-3p
- mmu-miR-466p-5p
- mmu-miR-466q
- mmu-miR-467f
- mmu-miR-467g
- mmu-miR-488-3p
- mmu-miR-490-3p
- mmu-miR-495-3p
- mmu-miR-5104
- mmu-miR-511-3p
- mmu-miR-5125
- mmu-miR-5135
- mmu-miR-541-5p
- mmu-miR-544-3p
- mmu-miR-665-3p
- mmu-miR-669a-5p
- mmu-miR-669b-5p
- mmu-miR-669c-3p
- mmu-miR-669d-5p
- mmu-miR-669e-5p
- mmu-miR-669f-3p
- mmu-miR-669f-5p
- mmu-miR-669g
- mmu-miR-669i
- mmu-miR-669j
- mmu-miR-669l-5p
- mmu-miR-669m-3p
- mmu-miR-669m-5p
- mmu-miR-669p-5p
- mmu-miR-671-5p
- mmu-miR-675-3p
- mmu-miR-677-5p
- mmu-miR-706
- mmu-miR-709
- mmu-miR-712-5p
- mmu-miR-741-3p
- mmu-miR-758-3p
- mmu-miR-764-5p
- mmu-miR-7b-5p
- mmu-miR-804
- mmu-miR-873a-5p
- mmu-miR-876-5p
- mmu-miR-883a-3p
- mmu-miR-883b-3p
- mmu-miR-883b-5p
- mmu-miR-9-3p
- mmu-miR-9-5p
